11906190-Table1b-2
Homo sapiens, Harmonizome dataset GeneSigDB Published Gene Signatures

Study: PMID:11906190
Link: http://genesigdb.org/genesigdb/signaturedetail.jsp?signatureId=11906190-Table1b-2
Set type: PubMedID
Association: gene-PubMedID associations by PubMedID of publication reporting gene signature
Measurement: association by data aggregation

Genes (40):
ABI2 ALPI ANAPC13 AP2S1 ARHGEF9 ARL8A BLCAP CA1 CALML4 CAMK2B CCND3 CD63 CD69 CORO1C CYP26A1 FEZ2 FOXM1 GJB2 GYG2 HMGN3 HNF1B ISM1 MAGEA4 MAP3K7 MAP4K1
MARK1 MUC1 MYCN MYH10 NPY1R PEX19 PSAP PTGFRN SLC27A3 SORD SUMO3 TFDP1 TMEM151B UNG XRCC5
